PD005752
Homo sapiens, Probes & Drugs

Targets (7):
- CCNA2 (cyclin A2): biochemical pActivity 6.01
- CCNA1 (cyclin A1): biochemical pActivity 6.01
- CDK2 (cyclin dependent kinase 2): biochemical pActivity 6.01
- CCNB1 (cyclin B1): biochemical pActivity 5.0
- CCNB3 (cyclin B3): biochemical pActivity 5.8
- CDK1 (cyclin dependent kinase 1): biochemical pActivity 5.0
- CCNB2 (cyclin B2): biochemical pActivity 5.8
